LINC01206
Homo sapiens, Enrichr library lncHUB lncRNA Co-Expression

Set type: genes whose expression correlates most with the named gene across public RNA-seq samples
Resource: https://amp.pharm.mssm.edu/lnchub/

Genes (100):
LRRC4, PKP1, ALG3, TMEM116, DCUN1D1, EIF2B5, CILK1, ACTRT3, HSPA6, ARTN, ACTL6A, ADAM17, ABCC1, RASSF9, TXNRD1, ADH7, EIF5A2, GPRC5D, SLC35G1, PARL, FAM117B, CHST7, CD9, MAGEF1, TET3,
SGK1, GCLC, PLD1, PGD, CYB5R2, COCH, MFN1, SOX21, OR10S1, ATP2B1, SEMA6D, PELI1, TMEM41A, KLHL24, AKR1C1, PRKX, TBCCD1, AKR1C3, RIT1, RLF, ULBP1, ZFP69B, SCN9A, B3GNT5, RAET1L,
SENP2, USP39, FZD7, SRXN1, PANX2, KIAA1549, SLCO3A1, TMTC3, ZNF639, FXR1, SPAST, SOX2, PTDSS1, FBN2, DVL3, ABCC5, ACP7, SMG7, LRP12, CYP4F11, MCF2L2, ADPGK, SACK1D, B4GALT4, YEATS2,
ATP11B, NFE2L2, FBXO27, EIF4G1, PGAP1, SELENOI, TP63, ENTPD3, DNAJB11, TRIM16L, PPT1, PSMD2, DHX35, SPATA31A6, VPS8, ADAM23, LSG1, KCNG1, ABCF3, KDM3A, LRRC8E, PDCD10, ABCA13, PHLDB2, CES1
